Organism: Homo sapiens
Source: miEAA, NPInter mature

microRNAs (1):
hsa-miR-106a-3p

microRNA set: AC093323.3
